PMC4522657-srep12728-s1.pdf-4-PAK1 PAK1
Homo sapiens, Enrichr library Rummagene kinases

Study: PMC4522657
Set type: gene sets mined from supplementary tables of open-access papers
Resource: https://rummagene.com/

Genes (21):
MYLK2, PLK3, PAK3, RPS6KA1, PHKG2, RPS6KA2, PDK2, TBK1, PASK, PDK1, SGK1, PKN1, SRPK1, PLK1, PKD2, SIK2, ROCK1, SGK3, PIM2, PAK5, C8orf44-SGK3
